Floropilus chiversii: curated Gene Ontology annotations
Source: UniProt-GOA
Evidence codes: IMP mutant phenotype

flavin-dependent halogenase activity (molecular function, GO:0140907)
- radH (Flavin-dependent halogenase radH): enables, IMP PMID:19101477

secondary metabolite biosynthetic process (biological process, GO:0044550)
- radH: acts upstream of or within, IMP PMID:19101477
